# PMC9528698-NIHMS1835045-supplement-Supp Table 20 2.xlsx-TTN control-Gene TTN

Organism: Homo sapiens
Source: Enrichr library Rummagene kinases
Set type: gene sets mined from supplementary tables of open-access papers
Resource: https://rummagene.com/

Genes (417):
ABCA3, ABHD2, ABLIM1, ACSF2, ADCY2, ADD3, ADRA1B, AFAP1L2, AFF1, AFF2, AFF3, AGMO, AICDA, AJAP1, AK5, AKT3, ANKRD28, ANO1, ANTXR2, ANXA4, ANXA5, AOPEP, APBB2, ARHGAP10, ARHGAP26,
ARHGEF26, ARHGEF28, ARL15, ASAP1, ASAP2, ASPN, ATG10, ATL1, ATOSA, ATP10A, ATP10D, ATP9A, ATXN1, BACH2, BCL7A, BMAL1, BMP4, BMP5, BNIP3L, BTBD8, C5, CADPS2, CARMIL1, CCDC171, CCDC68,
CCND3, CCNG2, CCSAP, CD55, CD81, CDH11, CEP112, CFH, CHN1, CHST7, CLASP1, CLMN, CNBD1, CNKSR2, CNOT6L, CNTN4, COBLL1, COL14A1, COL16A1, COL4A3, COL8A1, COLEC12, COLGALT2, COMP, CORIN,
CPXM2, CRACD, CRBN, CREBRF, CRISPLD1, CRPPA, CSNK1G3, CSRNP3, CTDSPL, CTIF, CYP19A1, CYP8B1, DCBLD2, DCDC2C, DENND1A, DENND4C, DIP2C, DMTF1, DNAI3, DOCK11, DOCK5, DOCK9, DOK6, DPYSL3, DST,
DYNC2LI1, DYRK2, ECHDC2, EDIL3, EEF1A2, EEF2K, EFHD1, EFR3A, ELAPOR2, ELF1, ENOX1, ENOX2, ERRFI1, ESR1, ESYT2, EVI5, EXT1, FAM117B, FAM13A, FAM174B, FAXDC2, FBXL20, FBXO42, FCHO2, FCHSD2,
FGD4, FGD5, FGF14, FHIT, FIGN, FLRT2, FMNL2, FMOD, FNIP2, FOXN3, FOXO3, FOXP1, FRY, FRZB, GAB1, GATA6, GDF7, GHR, GLI3, GLIS1, GNAI1, GNB5, GOLIM4, GPCPD1, GPM6B,
GPR137B, GRB10, GSN, HAPLN1, HBA1, HBA2, HBB, HBD, HBP1, HECA, HEG1, HMGCLL1, HS3ST1, HS3ST3A1, HTR4, ICA1L, IGF1R, IL16, IL17RD, IMPA1, INPP4A, INPP5A, IRAK3, IRS2, ITGA1,
ITGB5, ITGB8, ITPR3, JCAD, JMY, KALRN, KATNAL1, KCNAB1, KCNMA1, KCNQ3, KCTD3, KDM3A, KIAA0586, KIF13A, KIF13B, KIF5C, KIRREL3, KLF12, KLF2, KLF7, KLF8, KLHL24, KLHL29, LAMA3, LAMB1,
LDLRAD4, LENG8, LHFPL6, LIN7A, LRBA, LRRC17, LTBP2, LTBP3, LZTS3, MACF1, MAGI2, MAMDC2, MAP1B, MAP2, MB, MBNL3, MCUB, MED13L, MEF2A, MEOX2, METTL25, MFAP5, MISP3, MLLT3, MME,
MOB3B, MTR, MTSS1, MTURN, MTUS1, MXI1, MYO1D, MYO1E, N4BP2L1, NAALADL2, NAP1L1, NCKAP5, NCOA2, NDC80, NDE1, NDUFAF6, NEDD4, NEO1, NFATC2, NHS, NHSL1, NIBAN1, NOX4, NPAS3, NPPB,
NRG3, NRXN3, NTM, NUBPL, NUMBL, NWD1, OGA, OGFRL1, OGT, OMD, OSBPL6, PAM, PAPLN, PAPSS1, PARD3B, PC, PCMTD2, PCOLCE2, PCSK6, PDZD2, PDZRN4, PEAK1, PENK, PHACTR1, PI16,
PIGZ, PIK3C3, PIK3CA, PIK3IP1, PIK3R1, PIP4K2A, PIWIL4, PLAGL1, PLEKHA1, PLEKHH2, PLSCR4, PLXDC2, PLXNA2, PNMA2, PNPLA7, POC1B, POLA1, POSTN, PPM1B, PPP1CB, PRELID2, PREX2, PRICKLE2, PRIMPOL, PRKCE,
PRKX, PRKY, PRR16, PRTG, PTCH1, PTPDC1, PTPN13, PTPN9, PTPRM, RAB8B, RAD51B, RADIL, RAI2, RALBP1, RAMP2, RANBP17, RAPGEF2, RASA2, REPS1, RETREG1, RETREG3, RGCC, RGS11, RHOBTB3, RIMKLB,
RIMS1, RMDN2, RMND5A, RNF115, RNF144A, RNF217, ROR1, RPS6KA6, SAMD5, SCUBE2, SEPTIN11, SESN1, SESN3, SEZ6L, SFRP4, SGIP1, SH3RF3, SHISA6, SHOC1, SHROOM3, SHROOM4, SIPA1L1, SLC10A6, SLC22A15, SLC25A45,
SLC41A2, SLC46A3, SMAD2, SMAD7, SMAD9, SNCAIP, SNX30, SNX7, SOCS2, SORBS1, SORT1, SOS2, SPRED2, SPSB1, SRGAP2, SSX2IP, ST8SIA4, STK17B, STK38, STK39, STON2, SULF1, SUSD4, SYNE1, SYNPO2,
SYT17, TATDN1, TBC1D1, TBX15, TCP11L2, TENM4, TGFB2, THBS4, THSD4, TIPARP, TIPE3, TM7SF3, TMEM131L, TMEM132C, TMEM50B, TP53INP1, TPD52L1, TPK1, TRIO, TSC22D1, TTC12, TTC39B, TTLL7, UACA, UBALD2,
ULK1, USP53, USP54, UST, UTRN, WASF2, WDFY2, WEE1, YPEL1, ZDHHC21, ZFHX3, ZMAT1, ZNF235, ZNF292, ZNF438, ZNF471, ZNF704

Study: PMC9528698
